Organism: Homo sapiens
Source: miEAA, miRTarBase mature

microRNAs (77):
- hsa-let-7b-5p
- hsa-miR-1183
- hsa-miR-1224-3p
- hsa-miR-1273h-5p
- hsa-miR-128-3p
- hsa-miR-1343-5p
- hsa-miR-1468-3p
- hsa-miR-149-3p
- hsa-miR-17-5p
- hsa-miR-181a-5p
- hsa-miR-19a-3p
- hsa-miR-19b-3p
- hsa-miR-224-3p
- hsa-miR-30b-3p
- hsa-miR-30c-1-3p
- hsa-miR-30c-2-3p
- hsa-miR-3122
- hsa-miR-3150a-3p
- hsa-miR-3175
- hsa-miR-3190-5p
- hsa-miR-3672
- hsa-miR-3689a-3p
- hsa-miR-3689b-3p
- hsa-miR-3689c
- hsa-miR-383-3p
- hsa-miR-3913-5p
- hsa-miR-3926
- hsa-miR-4433a-3p
- hsa-miR-4505
- hsa-miR-450a-1-3p
- hsa-miR-4667-5p
- hsa-miR-4698
- hsa-miR-4700-5p
- hsa-miR-4728-5p
- hsa-miR-4731-5p
- hsa-miR-4781-3p
- hsa-miR-4786-5p
- hsa-miR-488-3p
- hsa-miR-510-3p
- hsa-miR-522-3p
- hsa-miR-548ae-3p
- hsa-miR-548ah-3p
- hsa-miR-548aj-3p
- hsa-miR-548aj-5p
- hsa-miR-548am-3p
- hsa-miR-548aq-3p
- hsa-miR-548aw
- hsa-miR-548f-5p
- hsa-miR-548g-5p
- hsa-miR-548j-3p
- hsa-miR-548s
- hsa-miR-548x-3p
- hsa-miR-548x-5p
- hsa-miR-5582-3p
- hsa-miR-568
- hsa-miR-5681a
- hsa-miR-5787
- hsa-miR-6513-5p
- hsa-miR-653-5p
- hsa-miR-6730-5p
- hsa-miR-6763-5p
- hsa-miR-6771-3p
- hsa-miR-6779-5p
- hsa-miR-6780a-5p
- hsa-miR-6785-5p
- hsa-miR-6788-5p
- hsa-miR-6799-5p
- hsa-miR-6825-5p
- hsa-miR-6849-3p
- hsa-miR-6864-3p
- hsa-miR-6883-5p
- hsa-miR-7106-5p
- hsa-miR-769-5p
- hsa-miR-7977
- hsa-miR-8089
- hsa-miR-887-5p
- hsa-miR-939-5p

microRNA set: MOB1B
